Organism: Rattus norvegicus
Source: Rat Genome Database, Mammalian Phenotype annotations

Genes whose perturbation gives this phenotype (1):
- Edaradd (EDAR associated via death domain): PMID:22013926

Phenotype: absent sweat gland
absence of any of the coil glands of the skin that secrete sweat
Identifier: MP:0006367
Parent terms: is a abnormal sweat gland morphology
